transforming growth factor beta receptor binding (GO:0005160)
Homo sapiens, miEAA, GO Annotations indirect mature

microRNAs (297):
hsa-let-7a-3p, hsa-let-7a-5p, hsa-let-7b-3p, hsa-let-7b-5p, hsa-let-7c-5p, hsa-let-7d-5p, hsa-let-7e-5p, hsa-let-7f-1-3p, hsa-let-7f-2-3p, hsa-let-7f-5p, hsa-let-7g-5p, hsa-let-7i-5p, hsa-miR-101-3p, hsa-miR-103a-3p, hsa-miR-105-5p, hsa-miR-106a-3p, hsa-miR-107, hsa-miR-1185-1-3p, hsa-miR-1185-2-3p, hsa-miR-122-5p, hsa-miR-1228-3p, hsa-miR-1238-3p, hsa-miR-1250-3p, hsa-miR-125a-5p, hsa-miR-1266-3p,
hsa-miR-1267, hsa-miR-1277-5p, hsa-miR-128-3p, hsa-miR-130b-5p, hsa-miR-132-3p, hsa-miR-1324, hsa-miR-136-3p, hsa-miR-137-3p, hsa-miR-141-3p, hsa-miR-142-5p, hsa-miR-143-3p, hsa-miR-144-3p, hsa-miR-145-3p, hsa-miR-145-5p, hsa-miR-146a-5p, hsa-miR-148a-3p, hsa-miR-149-5p, hsa-miR-150-5p, hsa-miR-151a-5p, hsa-miR-151b, hsa-miR-153-5p, hsa-miR-155-5p, hsa-miR-15a-5p, hsa-miR-15b-5p, hsa-miR-16-5p,
hsa-miR-17-5p, hsa-miR-181a-5p, hsa-miR-181b-5p, hsa-miR-181c-5p, hsa-miR-181d-5p, hsa-miR-186-3p, hsa-miR-186-5p, hsa-miR-188-5p, hsa-miR-18a-3p, hsa-miR-18a-5p, hsa-miR-18b-5p, hsa-miR-192-3p, hsa-miR-193a-3p, hsa-miR-193b-3p, hsa-miR-195-5p, hsa-miR-196a-3p, hsa-miR-196a-5p, hsa-miR-196b-5p, hsa-miR-199a-5p, hsa-miR-200a-3p, hsa-miR-200b-3p, hsa-miR-202-3p, hsa-miR-203a-3p, hsa-miR-205-5p, hsa-miR-206,
hsa-miR-21-5p, hsa-miR-2115-3p, hsa-miR-2116-3p, hsa-miR-212-3p, hsa-miR-216a-3p, hsa-miR-218-5p, hsa-miR-222-3p, hsa-miR-2276-5p, hsa-miR-23a-3p, hsa-miR-23a-5p, hsa-miR-23b-5p, hsa-miR-25-3p, hsa-miR-2681-3p, hsa-miR-27a-3p, hsa-miR-27b-3p, hsa-miR-29b-1-5p, hsa-miR-29b-3p, hsa-miR-300, hsa-miR-302a-3p, hsa-miR-302b-3p, hsa-miR-302c-3p, hsa-miR-302d-3p, hsa-miR-302e, hsa-miR-3125, hsa-miR-3148,
hsa-miR-3150b-3p, hsa-miR-3183, hsa-miR-32-5p, hsa-miR-320a-3p, hsa-miR-323a-3p, hsa-miR-324-5p, hsa-miR-329-3p, hsa-miR-330-3p, hsa-miR-335-5p, hsa-miR-33a-3p, hsa-miR-3529-3p, hsa-miR-3606-3p, hsa-miR-361-5p, hsa-miR-3613-3p, hsa-miR-362-3p, hsa-miR-363-3p, hsa-miR-3661, hsa-miR-367-3p, hsa-miR-3671, hsa-miR-3672, hsa-miR-3679-3p, hsa-miR-3681-3p, hsa-miR-369-3p, hsa-miR-369-5p, hsa-miR-3690,
hsa-miR-371a-5p, hsa-miR-372-3p, hsa-miR-372-5p, hsa-miR-373-3p, hsa-miR-374a-3p, hsa-miR-374a-5p, hsa-miR-374b-5p, hsa-miR-375-3p, hsa-miR-378a-3p, hsa-miR-378b, hsa-miR-378c, hsa-miR-378d, hsa-miR-378e, hsa-miR-378f, hsa-miR-378h, hsa-miR-378i, hsa-miR-381-3p, hsa-miR-382-3p, hsa-miR-3916, hsa-miR-3925-5p, hsa-miR-3945, hsa-miR-410-3p, hsa-miR-422a, hsa-miR-424-5p, hsa-miR-425-5p,
hsa-miR-4253, hsa-miR-4261, hsa-miR-4262, hsa-miR-4271, hsa-miR-4282, hsa-miR-4290, hsa-miR-4310, hsa-miR-433-3p, hsa-miR-4428, hsa-miR-4438, hsa-miR-4446-5p, hsa-miR-4458, hsa-miR-4469, hsa-miR-4496, hsa-miR-4500, hsa-miR-4502, hsa-miR-451b, hsa-miR-4638-3p, hsa-miR-4659a-3p, hsa-miR-4659b-3p, hsa-miR-4666a-3p, hsa-miR-4668-3p, hsa-miR-4668-5p, hsa-miR-4711-5p, hsa-miR-4713-5p,
hsa-miR-4723-3p, hsa-miR-4725-3p, hsa-miR-4729, hsa-miR-4731-5p, hsa-miR-4753-3p, hsa-miR-4757-5p, hsa-miR-4784, hsa-miR-4789-5p, hsa-miR-484, hsa-miR-486-5p, hsa-miR-491-5p, hsa-miR-495-5p, hsa-miR-497-5p, hsa-miR-5009-5p, hsa-miR-5011-5p, hsa-miR-503-3p, hsa-miR-503-5p, hsa-miR-505-3p, hsa-miR-505-5p, hsa-miR-5089-3p, hsa-miR-5089-5p, hsa-miR-510-3p, hsa-miR-512-3p, hsa-miR-513a-3p, hsa-miR-513a-5p,
hsa-miR-513c-3p, hsa-miR-520a-3p, hsa-miR-520b-3p, hsa-miR-520c-3p, hsa-miR-520d-3p, hsa-miR-520e-3p, hsa-miR-520g-3p, hsa-miR-520h, hsa-miR-532-3p, hsa-miR-541-5p, hsa-miR-543, hsa-miR-545-3p, hsa-miR-548a-3p, hsa-miR-548ae-3p, hsa-miR-548ah-3p, hsa-miR-548aj-3p, hsa-miR-548am-3p, hsa-miR-548aq-3p, hsa-miR-548ar-3p, hsa-miR-548av-3p, hsa-miR-548az-3p, hsa-miR-548c-3p, hsa-miR-548e-3p, hsa-miR-548e-5p, hsa-miR-548f-3p,
hsa-miR-548g-3p, hsa-miR-548j-3p, hsa-miR-548x-3p, hsa-miR-5582-3p, hsa-miR-5584-5p, hsa-miR-5589-5p, hsa-miR-561-5p, hsa-miR-5680, hsa-miR-5681a, hsa-miR-5692b, hsa-miR-5692c, hsa-miR-5696, hsa-miR-5702, hsa-miR-577, hsa-miR-582-5p, hsa-miR-590-5p, hsa-miR-607, hsa-miR-6072, hsa-miR-6077, hsa-miR-6078, hsa-miR-619-3p, hsa-miR-619-5p, hsa-miR-624-3p, hsa-miR-627-5p, hsa-miR-628-3p,
hsa-miR-631, hsa-miR-642a-5p, hsa-miR-6501-3p, hsa-miR-6501-5p, hsa-miR-6506-5p, hsa-miR-652-3p, hsa-miR-670-3p, hsa-miR-6715a-3p, hsa-miR-6744-3p, hsa-miR-6769b-3p, hsa-miR-6780a-3p, hsa-miR-6780b-5p, hsa-miR-6783-5p, hsa-miR-6817-3p, hsa-miR-6826-3p, hsa-miR-6830-5p, hsa-miR-6832-3p, hsa-miR-6835-3p, hsa-miR-6838-5p, hsa-miR-6859-5p, hsa-miR-6862-5p, hsa-miR-6864-3p, hsa-miR-6873-3p, hsa-miR-6875-3p, hsa-miR-6881-3p,
hsa-miR-6891-3p, hsa-miR-6892-3p, hsa-miR-708-5p, hsa-miR-7110-3p, hsa-miR-7111-3p, hsa-miR-7112-3p, hsa-miR-7151-3p, hsa-miR-7152-5p, hsa-miR-7157-5p, hsa-miR-7853-5p, hsa-miR-8058, hsa-miR-8485, hsa-miR-873-3p, hsa-miR-889-3p, hsa-miR-892c-5p, hsa-miR-924, hsa-miR-92a-3p, hsa-miR-92b-3p, hsa-miR-937-5p, hsa-miR-944, hsa-miR-98-3p, hsa-miR-98-5p
